# angiostatin binding

Organism: Sus scrofa
Source: Gene Ontology annotations
Aspect: molecular function
Evidence codes: IEA electronic annotation; ISS sequence or structural similarity

Binding to angiostatin, a proteolytic product of plasminogen or plasmin containing at least one intact kringle domain, and which is an inhibitor of angiogenesis.

Genes annotated directly (2):
- AMOT (angiomotin): enables, IEA
- ATP5IF1 (ATP synthase inhibitory factor subunit 1): enables, ISS; IEA

Identifier: GO:0043532
Parent terms: is a protein binding
